Organism: Drosophila melanogaster
Source: Alliance of Genome Resources curated wild-type expression

Genes expressed here (200):
- mey (morpheyus): (embryonic stage 13, RNA in situ); (embryonic stage 16, RNA in situ); 2 more
- Klc: (embryonic stage 16, RNA in situ); (embryonic stage 15, RNA in situ); 2 more
- ImpE2: (embryonic stage 13, RNA in situ); (embryonic stage 15, RNA in situ); 2 more
- Osi14: (embryonic stage 15, RNA in situ); (embryonic stage 16, RNA in situ); 2 more
- CG10939: (embryonic stage 16, RNA in situ); (embryonic stage 14, RNA in situ); 2 more
- CG2150: (embryonic stage 15, RNA in situ); (embryonic stage 13, RNA in situ); 2 more
- Hmgs (HMG Coenzyme A synthase): (embryonic stage 14, RNA in situ); (embryonic stage 16, RNA in situ); 2 more
- emp: (embryonic stage 13, RNA in situ); (embryonic stage 14, RNA in situ); 2 more
- Osi17: (embryonic stage 13, RNA in situ); (embryonic stage 15, RNA in situ); 2 more
- RpL3: (embryonic stage 13, RNA in situ); (embryonic stage 15, RNA in situ); 2 more
- Targ2: (embryonic stage 15, RNA in situ); (embryonic stage 13, RNA in situ); 2 more
- Mvk: (embryonic stage 16, RNA in situ); (embryonic stage 14, RNA in situ); 2 more
- CG14860: (embryonic stage 13, RNA in situ); (embryonic stage 15, RNA in situ); 2 more
- Gdi: (embryonic stage 14, RNA in situ); (embryonic stage 16, RNA in situ); 2 more
- bab2: (embryonic stage 15, RNA in situ); (embryonic stage 13, RNA in situ); 2 more
- CG31559: (embryonic stage 16, RNA in situ); (embryonic stage 13, RNA in situ); 2 more
- CG1532: (embryonic stage 14, RNA in situ); (embryonic stage 15, RNA in situ); 2 more
- CG10211: (embryonic stage 14, RNA in situ); (embryonic stage 13, RNA in situ); 2 more
- St4: (embryonic stage 14, RNA in situ) PMID:23865965
- neo: (embryonic stage 14, RNA in situ); (embryonic stage 16, RNA in situ); 2 more
- CG5966: (embryonic stage 16, RNA in situ); (embryonic stage 13, RNA in situ); 2 more
- CG16959: (embryonic stage 16, RNA in situ); (embryonic stage 13, RNA in situ); 2 more
- vri: (embryonic stage 13, RNA in situ); (embryonic stage 14, RNA in situ); 2 more
- Cyp301a1: (embryonic stage 15, RNA in situ); (embryonic stage 16, RNA in situ); 2 more
- AsnRS-m: (embryonic stage 16, RNA in situ); (embryonic stage 14, RNA in situ); 2 more
- CG4576: (embryonic stage 16, RNA in situ); (embryonic stage 15, RNA in situ); 2 more
- Mvd: (embryonic stage 14, RNA in situ); (embryonic stage 13, RNA in situ); 2 more
- Mkp3: (embryonic stage 13, RNA in situ); (embryonic stage 15, RNA in situ); 2 more
- CG9689: (embryonic stage 14, RNA in situ); (embryonic stage 15, RNA in situ); 2 more
- kni: (embryonic stage 14, RNA in situ); (embryonic stage 16, RNA in situ); 2 more
- CG6055 (uncharacterized protein): (embryonic stage 15, RNA in situ); (embryonic stage 14, RNA in situ); 2 more
- CG3777: (embryonic stage 13, RNA in situ); (embryonic stage 15, RNA in situ); 2 more
- Amph: (embryonic stage 13, RNA in situ); (embryonic stage 15, RNA in situ); 3 more
- Spn27A: (embryonic stage 14, RNA in situ); (embryonic stage 16, RNA in situ); 2 more
- Sans (Scaffold protein containing ankyrin repeats and SAM domain): (embryonic stage 16, RNA in situ); (embryonic stage 14, RNA in situ); 2 more
- GlcAT-I: (embryonic stage 13, RNA in situ); (embryonic stage 14, RNA in situ); 2 more
- Idh: (embryonic stage 16, RNA in situ); (embryonic stage 15, RNA in situ); 2 more
- CG1103: (embryonic stage 16, RNA in situ); (embryonic stage 14, RNA in situ); 2 more
- geko: (embryonic stage 13, RNA in situ); (embryonic stage 14, RNA in situ); 2 more
- Tsp42Ea: (embryonic stage 14, RNA in situ); (embryonic stage 16, RNA in situ); 2 more
- Osi24: (embryonic stage 14, RNA in situ); (embryonic stage 13, RNA in situ); 2 more
- gukh: (embryonic stage 15, RNA in situ); (embryonic stage 14, RNA in situ); 2 more
- Adck1: (embryonic stage 16, RNA in situ); (embryonic stage 14, RNA in situ); 2 more
- CG4115: (embryonic stage 13, RNA in situ); (embryonic stage 16, RNA in situ); 2 more
- St1: (embryonic stage 14, RNA in situ); (embryonic stage 13, RNA in situ); 4 more
- ringer (ringmaker): (embryonic stage 15, RNA in situ); (embryonic stage 16, RNA in situ); 2 more
- CG33111: (embryonic stage 13, RNA in situ); (embryonic stage 14, RNA in situ); 2 more
- Syx17: (embryonic stage 16, RNA in situ); (embryonic stage 15, RNA in situ); 2 more
- Osi9: (embryonic stage 15, RNA in situ); (embryonic stage 13, RNA in situ); 2 more
- CG31871: (embryonic stage 14, RNA in situ); (embryonic stage 13, RNA in situ); 2 more
- croc: (embryonic stage 16, RNA in situ); (embryonic stage 15, RNA in situ); 2 more
- ftz-f1: (embryonic stage 16, RNA in situ); (embryonic stage 14, RNA in situ); 2 more
- CG5282 (uncharacterized protein): (embryonic stage 13, RNA in situ); (embryonic stage 15, RNA in situ); 2 more
- Gbs-70E: (embryonic stage 13, RNA in situ); (embryonic stage 16, RNA in situ); 2 more
- CG9411: (embryonic stage 13, RNA in situ); (embryonic stage 15, RNA in situ); 2 more
- Cda4: (embryonic stage 16, RNA in situ); (embryonic stage 15, RNA in situ); 2 more
- CG32694: (embryonic stage 13, RNA in situ); (embryonic stage 16, RNA in situ); 2 more
- CG15212: (embryonic stage 14, RNA in situ); (embryonic stage 16, RNA in situ); 2 more
- Mes2: (embryonic stage 16, RNA in situ); (embryonic stage 13, RNA in situ); 2 more
- CG10171: (embryonic stage 15, RNA in situ); (embryonic stage 16, RNA in situ); 2 more
- mtg (mind the gap): (embryonic stage 13, RNA in situ); (embryonic stage 15, RNA in situ); 2 more
- Wnt4: (embryonic stage 14, RNA in situ); (embryonic stage 15, RNA in situ); 2 more
- cold: (embryonic stage 15, RNA in situ); (embryonic stage 14, RNA in situ); 2 more
- CG10936: (embryonic stage 14, RNA in situ); (embryonic stage 16, RNA in situ); 2 more
- DAAM (Dishevelled Associated Activator of Morphogenesis): (embryonic stage 13, RNA in situ); (embryonic stage 14, RNA in situ); 2 more
- shg: (embryonic stage 15, RNA in situ); (embryonic stage 14, RNA in situ); 2 more
- tup: (embryonic stage 14, RNA in situ); (embryonic stage 15, RNA in situ); 2 more
- prage: (embryonic stage 13, RNA in situ); (embryonic stage 14, RNA in situ); 2 more
- CG42331: (embryonic stage 14, RNA in situ); (embryonic stage 13, RNA in situ); 2 more
- nyo: (embryonic stage 14, RNA in situ); (embryonic stage 16, RNA in situ); 2 more
- Hr78: (embryonic stage 13, RNA in situ); (embryonic stage 16, RNA in situ); 2 more
- pnt: (embryonic stage 14, RNA in situ); (embryonic stage 15, RNA in situ); 2 more
- fkh: (embryonic stage 16, RNA in situ); (embryonic stage 14, RNA in situ); 2 more
- CG15239: (embryonic stage 13, RNA in situ); (embryonic stage 14, RNA in situ); 2 more
- dmrt99B: (embryonic stage 16, RNA in situ); (embryonic stage 13, RNA in situ); 2 more
- CG17121: (embryonic stage 14, RNA in situ); (embryonic stage 15, RNA in situ); 2 more
- CG45064: (embryonic stage 16, RNA in situ); (embryonic stage 13, RNA in situ); 2 more
- BicD: (embryonic stage 13, RNA in situ); (embryonic stage 16, RNA in situ); 2 more
- Cyp18a1: (embryonic stage 16, RNA in situ); (embryonic stage 15, RNA in situ); 2 more
- CenB1A: (embryonic stage 15, RNA in situ); (embryonic stage 14, RNA in situ); 2 more
- Hacd1: (embryonic stage 16, RNA in situ); (embryonic stage 13, RNA in situ); 2 more
- CG31523: (embryonic stage 15, RNA in situ); (embryonic stage 16, RNA in situ); 2 more
- CG3097: (embryonic stage 14, RNA in situ); (embryonic stage 16, RNA in situ); 2 more
- Moe: (embryonic stage 14, RNA in situ); (embryonic stage 15, RNA in situ); 2 more
- jim: (embryonic stage 14, RNA in situ); (embryonic stage 16, RNA in situ); 2 more
- vari: (embryonic stage 13, RNA in situ); (embryonic stage 14, RNA in situ); 2 more
- Osi7: (embryonic stage 16, RNA in situ); (embryonic stage 15, RNA in situ); 2 more
- Pif1A: (embryonic stage 15, RNA in situ); (embryonic stage 16, RNA in situ); 2 more
- mgl: (embryonic stage 16, RNA in situ); (embryonic stage 13, RNA in situ); 2 more
- kst: (embryonic stage 15, RNA in situ); (embryonic stage 14, RNA in situ); 2 more
- cyr: (embryonic stage 15, RNA in situ); (embryonic stage 14, RNA in situ); 2 more
- CG13082: (embryonic stage 14, RNA in situ); (embryonic stage 13, RNA in situ); 2 more
- Jhbp2 (Juvenile hormone binding protein 2): (embryonic stage 15, RNA in situ); (embryonic stage 13, RNA in situ); 2 more
- snu: (embryonic stage 13, RNA in situ); (embryonic stage 14, RNA in situ); 2 more
- St3: (embryonic stage 14, RNA in situ) PMID:23865965
- Poxm (Pox meso): (embryonic stage 15, RNA in situ); (embryonic stage 16, RNA in situ); 2 more
- kkv: (embryonic stage 15, RNA in situ); (embryonic stage 14, RNA in situ); 2 more
- CG1440: (embryonic stage 14, RNA in situ); (embryonic stage 16, RNA in situ); 2 more
- ttk: (embryonic stage 14, RNA in situ); (embryonic stage 16, RNA in situ); 2 more
- Lip1: (embryonic stage 14, RNA in situ); (embryonic stage 16, RNA in situ); 2 more
- dpy: (embryonic stage 16, RNA in situ); (embryonic stage 15, RNA in situ); 2 more
- nolo: (embryonic stage 14, RNA in situ); (embryonic stage 15, RNA in situ); 2 more
- CG33672: (embryonic stage 16, RNA in situ); (embryonic stage 15, RNA in situ); 2 more
- Hsdl2: (embryonic stage 15, RNA in situ); (embryonic stage 14, RNA in situ); 2 more
- bowl (brother of odd with entrails limited): (embryonic stage 13, RNA in situ); (embryonic stage 15, RNA in situ); 2 more
- qless: (embryonic stage 14, RNA in situ); (embryonic stage 15, RNA in situ); 2 more
- CG31344 (uncharacterized protein): (embryonic stage 15, RNA in situ); (embryonic stage 14, RNA in situ); 2 more
- mav: (dorsal closure stage, RNA in situ) PMID:10906462; (embryonic stage 17, RNA in situ) PMID:10906462; 5 more
- yellow-e3: (embryonic stage 13, RNA in situ); (embryonic stage 14, RNA in situ); 2 more
- Lcp65Ac: (embryonic stage 16, RNA in situ); (embryonic stage 13, RNA in situ); 2 more
- ko: (embryonic stage 14, RNA in situ); (embryonic stage 15, RNA in situ); 2 more
- Cad96Ca: (embryonic stage 15, RNA in situ); (embryonic stage 13, RNA in situ); 2 more
- ImpE1: (embryonic stage 13, RNA in situ); (embryonic stage 15, RNA in situ); 2 more
- kmr: (embryonic stage 13, RNA in situ); (embryonic stage 16, RNA in situ); 2 more
- Acat2 (Acetyl-CoA acetyltransferase 2): (embryonic stage 15, RNA in situ); (embryonic stage 14, RNA in situ); 2 more
- CG9747: (embryonic stage 13, RNA in situ); (embryonic stage 14, RNA in situ); 2 more
- CG4702: (embryonic stage 15, RNA in situ); (embryonic stage 13, RNA in situ); 2 more
- Baldspot: (embryonic stage 13, RNA in situ); (embryonic stage 14, RNA in situ); 2 more
- Ube4A: (embryonic stage 13, RNA in situ); (embryonic stage 15, RNA in situ); 2 more
- Elovl7: (embryonic stage 13, RNA in situ); (embryonic stage 16, RNA in situ); 2 more
- CG13698: (embryonic stage 16, RNA in situ); (embryonic stage 14, RNA in situ); 2 more
- CG8303: (embryonic stage 15, RNA in situ); (embryonic stage 13, RNA in situ); 2 more
- Gfrl: (embryonic stage 11, in situ reporter) PMID:26053861; (embryonic stage 13, in situ reporter) PMID:26053861; 3 more
- CG14866: (embryonic stage 14, RNA in situ); (embryonic stage 13, RNA in situ); 2 more
- ect: (embryonic stage 13, RNA in situ); (embryonic stage 16, RNA in situ); 2 more
- Cpr49Ae: (embryonic stage 14, RNA in situ); (embryonic stage 15, RNA in situ); 2 more
- Pdss2: (embryonic stage 14, RNA in situ); (embryonic stage 15, RNA in situ); 2 more
- Tsp42Ee: (embryonic stage 15, RNA in situ); (embryonic stage 14, RNA in situ); 2 more
- CG32473: (embryonic stage 14, RNA in situ); (embryonic stage 13, RNA in situ); 2 more
- CG11147 (uncharacterized protein): (embryonic stage 15, RNA in situ); (embryonic stage 13, RNA in situ); 2 more
- twi: (embryonic stage 14, RNA in situ); (embryonic stage 13, RNA in situ); 2 more
- CG43333: (embryonic stage 13, RNA in situ); (embryonic stage 15, RNA in situ); 2 more
- alphaCOP: (embryonic stage 16, RNA in situ); (embryonic stage 14, RNA in situ); 2 more
- l(3)B9-3-53: (embryonic stage 17, in situ reporter) PMID:28305845; (embryonic stage 14, in situ reporter) PMID:28305845; 3 more
- CG31036 (uncharacterized protein): (embryonic stage 16, RNA in situ); (embryonic stage 14, RNA in situ); 2 more
- ChLD3: (embryonic stage 14, RNA in situ); (embryonic stage 16, RNA in situ); 2 more
- CG11836: (embryonic stage 13, RNA in situ); (embryonic stage 14, RNA in situ); 2 more
- CG32354: (embryonic stage 13, RNA in situ); (embryonic stage 16, RNA in situ); 2 more
- Gsc: (embryonic stage 16, in situ reporter) PMID:26053861; (embryonic stage 15, in situ reporter) PMID:26053861; 4 more
- Pdp1: (embryonic stage 14, immunohistochemistry) PMID:10926776; (embryonic stage 15, immunohistochemistry) PMID:10926776
- sand: (embryonic stage 16, RNA in situ); (embryonic stage 14, RNA in situ); 2 more
- Cpr51A: (embryonic stage 14, RNA in situ); (embryonic stage 13, RNA in situ); 2 more
- Gdh: (embryonic stage 15, RNA in situ); (embryonic stage 14, RNA in situ); 2 more
- nahoda (nahoda): (embryonic stage 16, RNA in situ); (embryonic stage 14, RNA in situ); 2 more
- CG12268: (embryonic stage 14, RNA in situ); (embryonic stage 16, RNA in situ); 2 more
- E(spl)m2-BFM: (embryonic stage 14, RNA in situ); (embryonic stage 16, RNA in situ); 2 more
- CG10657: (embryonic stage 13, RNA in situ); (embryonic stage 14, RNA in situ); 2 more
- CG13631: (embryonic stage 14, RNA in situ); (embryonic stage 13, RNA in situ); 2 more
- rg: (embryonic stage 15, RNA in situ); (embryonic stage 16, RNA in situ); 2 more
- CG9518: (embryonic stage 14, RNA in situ); (embryonic stage 13, RNA in situ); 2 more
- CG17786 (uncharacterized protein): (embryonic stage 15, RNA in situ); (embryonic stage 13, RNA in situ); 2 more
- boi: (embryonic stage 16, RNA in situ); (embryonic stage 15, RNA in situ); 2 more
- wrm2: (embryonic stage 13, RNA in situ); (embryonic stage 14, RNA in situ); 2 more
- CG5928: (embryonic stage 13, RNA in situ); (embryonic stage 15, RNA in situ); 2 more
- Tsp42El: (embryonic stage 13, RNA in situ); (embryonic stage 15, RNA in situ); 2 more
- kraken: (embryonic stage 14, RNA in situ); (embryonic stage 15, RNA in situ); 2 more
- GstE6 (Glutathione S transferase E6): (embryonic stage 15, RNA in situ); (embryonic stage 13, RNA in situ); 2 more
- Spn100A: (embryonic stage 14, RNA in situ); (embryonic stage 13, RNA in situ); 2 more
- Rab23: (embryonic stage 13, RNA in situ); (embryonic stage 16, RNA in situ); 2 more
- CG12075: (embryonic stage 13, RNA in situ); (embryonic stage 14, RNA in situ); 2 more
- CG11200 (uncharacterized protein): (embryonic stage 13, RNA in situ); (embryonic stage 14, RNA in situ); 2 more
- Tsp42Ej: (embryonic stage 14, RNA in situ); (embryonic stage 13, RNA in situ); 2 more
- RhoGEF64C: (embryonic stage 16, RNA in situ); (embryonic stage 13, RNA in situ); 2 more
- Phk-3: (embryonic stage 14, RNA in situ); (embryonic stage 16, RNA in situ); 2 more
- CG45065: (embryonic stage 16, RNA in situ); (embryonic stage 14, RNA in situ); 2 more
- CG6118: (embryonic stage 16, RNA in situ); (embryonic stage 13, RNA in situ); 2 more
- cysu: (embryonic stage 15, RNA in situ); (embryonic stage 13, RNA in situ); 2 more
- Xbp1: (embryonic stage 15, RNA in situ); (embryonic stage 13, RNA in situ); 2 more
- rau: (embryonic stage 13, RNA in situ); (embryonic stage 16, RNA in situ); 2 more
- Inx2: (embryonic stage 16, RNA in situ); (embryonic stage 15, RNA in situ); 2 more
- Spn88Ea: (embryonic stage 14, RNA in situ); (embryonic stage 15, RNA in situ); 2 more
- CG15080: (embryonic stage 16, RNA in situ); (embryonic stage 15, RNA in situ); 2 more
- CG14107: (embryonic stage 14, RNA in situ); (embryonic stage 13, RNA in situ); 2 more
- CG1663: (embryonic stage 16, RNA in situ); (embryonic stage 15, RNA in situ); 2 more
- Tpc1: (embryonic stage 15, RNA in situ); (embryonic stage 14, RNA in situ); 2 more
- CG3376: (embryonic stage 15, RNA in situ); (embryonic stage 14, RNA in situ); 2 more
- CG17032: (embryonic stage 15, RNA in situ); (embryonic stage 13, RNA in situ); 2 more
- CG43386: (embryonic stage 14, RNA in situ); (embryonic stage 13, RNA in situ); 2 more
- CG12746 (uncharacterized protein): (embryonic stage 14, RNA in situ); (embryonic stage 13, RNA in situ); 2 more
- CG1273: (embryonic stage 15, RNA in situ); (embryonic stage 13, RNA in situ); 2 more
- wrm1: (embryonic stage 15, RNA in situ); (embryonic stage 16, RNA in situ); 2 more
- CG31626: (embryonic stage 13, RNA in situ); (embryonic stage 14, RNA in situ); 2 more
- CG17600: (embryonic stage 13, RNA in situ); (embryonic stage 15, RNA in situ); 2 more
- Pka-R2 (Protein kinase, cAMP-dependent, regulatory subunit type 2): (embryonic stage 13, RNA in situ); (embryonic stage 16, RNA in situ); 2 more
- Sarm: (embryonic stage 13, RNA in situ); (embryonic stage 16, RNA in situ); 2 more
- Vdup1: (embryonic stage 14, RNA in situ); (embryonic stage 15, RNA in situ); 2 more
- lqfR: (embryonic stage 14, RNA in situ); (embryonic stage 13, RNA in situ); 2 more
- CG30440: (embryonic stage 13, RNA in situ); (embryonic stage 14, RNA in situ); 2 more
- CG9302: (embryonic stage 13, RNA in situ); (embryonic stage 15, RNA in situ); 2 more
- CG3842: (embryonic stage 14, RNA in situ); (embryonic stage 13, RNA in situ); 2 more
- rdx (roadkill): (embryonic stage 16, RNA in situ); (embryonic stage 14, RNA in situ); 2 more
- blo: (embryonic stage 13, RNA in situ); (embryonic stage 16, RNA in situ); 2 more
- Tsf2: (embryonic stage 13, RNA in situ); (embryonic stage 16, RNA in situ); 2 more
- Cpr65Av: (embryonic stage 15, RNA in situ); (embryonic stage 14, RNA in situ); 2 more
- CG5541: (embryonic stage 14, RNA in situ); (embryonic stage 16, RNA in situ); 2 more
- wus: (embryonic stage 14, RNA in situ); (embryonic stage 15, RNA in situ); 2 more
- mew: (embryonic stage 13, RNA in situ); (embryonic stage 15, RNA in situ); 2 more
- smash: (embryonic stage 13, RNA in situ); (embryonic stage 14, RNA in situ); 2 more
- pyd: (embryonic stage 16, RNA in situ); (embryonic stage 15, RNA in situ); 2 more
- Tmhs: (embryonic stage 16, RNA in situ); (embryonic stage 13, RNA in situ); 2 more

Structure: embryonic esophagus
Esophagus of the embryo. It invaginates to form part of the proventriculus.
Identifier: FBbt:00005612
Parent terms: is a esophagus; part of embryonic foregut
Child terms with annotated genes: embryonic esophageal muscle cell (1)
